PD227010
Homo sapiens, Probes & Drugs

Targets (4):
- AMPC: biochemical pActivity 4.0
- ERVW-1 (endogenous retrovirus group W member 1, envelope): biochemical pActivity 4.59
- MEN1 (menin 1): biochemical pActivity 4.65
- KMT2A (lysine methyltransferase 2A): biochemical pActivity 4.65
